Organism: Homo sapiens
Source: miEAA, NPInter mature

microRNAs (7):
hsa-miR-181b-3p, hsa-miR-27b-3p, hsa-miR-543, hsa-miR-186-3p, hsa-miR-4262, hsa-miR-23a-3p, hsa-miR-23b-3p

microRNA set: NONHSAG001662
